mmu-miR-509-3p
Mus musculus, DIANA-TarBase v9

Targets supported by HITS-CLIP (25):
- Ahcyl2 (S-adenosylhomocysteine hydrolase-like 2)
- AW146154 (expressed sequence AW146154)
- Brms1l (breast cancer metastasis-suppressor 1-like)
- Ccar1 (cell division cycle and apoptosis regulator 1)
- Dcp2 (decapping mRNA 2)
- Dgkd (diacylglycerol kinase, delta)
- Dglucy (D-glutamate cyclase)
- Dnajc3 (DnaJ heat shock protein family (Hsp40) member C3)
- Epc1 (enhancer of polycomb homolog 1)
- Foxo3 (forkhead box O3)
- Gimap6 (GTPase, IMAP family member 6)
- Gm45234
- Grcc10 (gene rich cluster, C10 gene)
- Il2ra (interleukin 2 receptor, alpha chain)
- Kif5b (kinesin family member 5B)
- Midn (midnolin)
- Ndufs6 (NADH:ubiquinone oxidoreductase core subunit S6)
- Neurl4 (neuralized E3 ubiquitin protein ligase 4)
- Otud1 (OTU domain containing 1)
- Plcxd2 (phosphatidylinositol-specific phospholipase C, X domain containing 2)
- Plk3 (polo like kinase 3)
- S100a10 (S100 calcium binding protein A10 (calpactin))
- Tsnax (translin-associated factor X)
- Tubgcp3 (tubulin, gamma complex component 3)
- Zfp367 (zinc finger protein 367)
